# mmu-miR-1949

Organism: Mus musculus
Source: Enrichr library TargetScan microRNA 2017
Set type: predicted targets of a microRNA
Resource: http://www.targetscan.org/

Genes (1170):
6430548M08Rik, A4gnt, Aadacl3, Abat, Abca9, Dcc, Abcg2, Abhd12, Abhd13, Abhd17b, Abi1, Acadl, Acsl6, Actc1, Actg1, Actr3b, Acvr1c, Acvr2a, Adam18, Adam22, Adamts5, Adamts6, Adamts8, Adarb2, Adgra1,
Adgrg5, Adnp2, Adpgk, Adra1d, Afdn, Aff2, Aff4, Aga, Agbl2, Ago1, Ahcyl2, Ak1, Ak2, Akain1, Akap6, Akt3, Aldh4a1, Aldoc, Alg10, Alg2, Alg6, Ambn, Amer3, Amigo3, Amot,
Amotl1, Amtn, ANGPTL5, Ank3, Ankmy2, Ankrd28, Ankrd34c, Ankrd42, Ankrd44, Ankrd46, Antxr1, Antxr2, Ap2a1, Aplf, Appbp2, Aqp4, Arb2a, Arf6, Arhgap32, Arhgap5, Arhgef12, Arhgef7, Arl13a, Armcx3, Arpc5,
Arpp21, Arsa, Asb1, Asb14, Tat, Atf2, Atg5, Atg7, Atp10b, Atp5mc3, Atp6v1g1, Atp7a, Atpaf2, AW554918, Azin1, B3galnt2, Bach2, Bag4, Baiap3, Bcat1, Bccip, Bcl2, Bcl7a, Bco2, Bdkrb2,
Bend2, BEX5, Bloc1s6, Bmi1, Bmp8a, Bod1, Boll, Bora, Bpnt2, Btla, Bysl, C10ORF55, C11ORF87, C12ORF65, C15ORF59, C15ORF65, C18ORF63, C1galt1, C1ORF185, C1ORF21, C1qtnf6, C2cd5, C2ORF72, C3ORF58, C4ORF19,
C5ORF15, C5ORF56, C6ORF62, C8ORF34, Ca5b, Cacfd1, Cacna1b, Cacna1c, Cacna1e, Cacnb2, Cacng2, Cacul1, Cadm2, Calcrl, Calml4, Caln1, Camkk2, Camsap1, Cand1, Cat, Cbfb, Cbl, Cbx1, Cbx3, Cbx4,
Cbx6, Ccdc138, Ccdc171, Ccdc174, Ccdc186, Ccdc34, Ccdc57, Ccdc85a, Ccna2, Ccnd2, Ccnjl, Ccnt2, Ccp110, Ccr1, Cd160, Cd44, Cd80, Cd86, Cdc73, Cdh10, Cdh13, Cdhr3, Cenpf, Cenpp, Cep350,
Cep85l, Cerk, Cfap57, Cfl2, Chd5, Chl1, Chm, Chmp3, Chordc1, Chrna2, Chst15, Chst4, Chsy1, Chsy3, CHURC1-FNTB, Cibar2, Cimap3, Cisd2, Clcn7, Cldn12, Clic4, Cln6, Clstn2, Cmc4, Cmtm4,
Cmtr1, Cnep1r1, Cngb3, Cnot6, Cntf, Cntn3, Col1a1, Col3a1, Col5a3, COMMD3-BMI1, Commd8, Corin, Coxfa4, Cpa2, Cpeb4, Cpm, Cpne3, Cpne4, Cpne5, Cpped1, Cpsf6, Crat, Creb1, Crebrf, Crem,
Crhr2, Crppa, Cry2, Csgalnact1, Csnk1a1, Csnk1g1, Csrnp3, Ctbs, Ctc1, Cux1, Cxcl1, CXORF36, CXORF57, Cybb, Cylc2, Cyyr1, D630045J12Rik, Dact2, DAZ1, DAZ2, DAZ3, DAZ4, Dazap1, Dazl, Dbf4,
Dbndd2, Dbx2, DCAF16, Dcaf17, Dck, Dclk1, Dcun1d4, Dcun1d5, Dcx, Ddx17, Ddx3y, Degs1, Dennd1b, Depdc1a, Dgcr2, Dip2b, Dixdc1, Dkc1, Dkk1, Dlat, Dlgap1, Dlgap2, Dmrt2, Dnajb12, Dnajc19,
Dnal1, Dnm1l, Dnm3, Dok4, Dph6, Dpyd, Dram1, Dsc2, Dsg1a, Dsp, Dstn, Dtx4, Dusp16, Dusp21, Dusp8, E2f6, E2f7, Eaf1, Ears2, Edar, Eef2k, Efcab14, Efnb2, Eftud2, Egln1,
Egr3, Ehhadh, Eid1, Eif1ad, Eif2b3, Eif3a, Eif4a2, Eif4ebp2, Eif5a2, Elavl1, Elf1, Elk4, Elmod2, Eln, Elovl7, Emp2, Enc1, Entpd1, Entpd6, Entrep2, Eny2, Epb41l5, Epha3, Eps8, Eps8l2,
Epyc, Ercc6, Eri1, Etnk2, Evi2b, Ewsr1, Exoc5, Exosc5, Eya1, F11r, Fam107a, Fam135b, Fam161b, Fam168b, Fam177a, Fam180a, Fam199x, Fam219a, Fan1, Fat3, Fbxl3, Fbxo11, Fbxo28, Fbxw9, Fermt1,
Fgf12, Fgf7, Fggy, Filip1, Flg2, Fmn1, Fmnl3, Fntb, Foxa1, Foxf1, Foxg1, Foxj2, Foxk2, Fra10ac1, Frem1, Fsd1l, Fundc2, Fut9, Fyttd1, Fzd3, G6pc2, Gab1, Gabra4, Gabrb3, Gabrg1,
Gabrg2, Galnt16, Gask1b, Gatad1, Gatm, Gba2, Gbf1, Gcsh, Gdf11, Gfpt1, Gfra1, Gipc2, Gja5, Gjc1, Gk5, Glg1, Glra2, Glra3, Glud1, Cycs, Gm13377, Gnb4, Golga5, Gopc, Gorasp1,
Gpat3, Gpcpd1, Gpr137b, Gpr17, Gpr173, Gpr20, Gpr84, Gramd2a, Grhl2, Gria4, Grid1, Grik2, Grip2, Grm3, Gse1, Gskip, Gsta3, Gtf3c5, Gucy1b1, H13, Habp4, Hace1, Haus6, Havcr2, Hccs,
Hdac4, Hddc2, Heatr1, Hephl1, Herc1, Hey1, Hif1a, Hipk3, Hmcn1, Hnf4g, Hnrnph3, Hook1, Hsdl1, Hspa14, Hspbp1, Htr1f, Hus1, Huwe1, Hycc2, Idh3a, Ids, Ifi209, Ifnlr1, Igf1, Igf1r,
Igf2bp2, Igsf9, Ikzf1, Il17ra, Il17rd, Il1a, Il1r1, Il33, Il36rn, Il6st, Impg2, Inhbb, Ino80d, Inpp1, Inpp4b, Insl6, Insyn2a, Intu, Ireb2, Irf2, Irf4, Itga1, Itgb8, Itih6, Jade1,
Jade3, Jcad, Jchain, Kalrn, Katnal1, Kbtbd2, Kbtbd6, Kbtbd8, Kcna6, Kcne3, Kcng3, Kcnj12, Kcnj2, Kcnq3, Kctd15, Kctd21, Kctd6, Kctd8, Kdm7a, Khnyn, KIAA0040, KIAA0408, KIAA1324, KIAA1324L, Kif16b,
Kif18a, Kif1b, Kif21a, Kif5b, Klf10, Klf12, Klf8, Klhl12, Klhl18, Klhl23, Klhl24, Kmt2a, Kmt5a, Knstrn, Kpna3, Krtap4-1, Krtcap3, Ktn1, L2hgdh, Lamc1, Lamp2, Laptm4a, Larp4, Lclat1, Lcor,
Lhx1, Lig4, Lin28b, Lmnb2, Lmx1b, Lonp2, Loxhd1, Loxl3, Loxl4, Lpar4, Lpar5, Lpcat2, Lpp, Lrat, Lratd1, Lrch1, Lrp12, Lrp6, Lrrc15, Lrrc2, Lrrc3, Lrrc8b, Lsamp, LUZP6, Lypd6,
Lypla1, Macc1, Macf1, Macrod2, Mad2l1bp, Maf, Mafg, Mageb1, Magi3, Maml1, Man1b1, Maneal, Map10, Map2k1, Map4k3, Mapre3, Marchf5, Mat1a, Matr3, Mbd6, Mbnl3, Mcts1, Mecp2, Med13, Med14,
Med21, Med22, Med30, Med7, Mef2c, Mefv, Meis2, Mesd, Mettl16, Mex3c, Mfap3l, Mfap5, Mff, Mfn2, Mfsd8, Mgam, Mgat3, Mgll, Mid2, Mier3, Minar1, Mindy2, Mlf1, Mlst8, Mlxip,
Mmaa, Mms22l, Mmut, Mob1b, Morf4l2, Mplkip, Mr1, Mrpl30, Ms4a2, Msr1, Msrb3, Mstn, Mtcl1, Mtcl3, Mtf2, Mtfr1, Mtmr12, Mtmr3, Mtmr9, Mtpn, Mtus2, Mxra8, Mycbp2, Myf5, Mynn,
Myo5a, Myo5b, N4bp1, N4bp2, Naa30, Naa40, Nab1, Nacc2, Nalcn, Nalf1, Nap1l3, Napepld, Nat1, Nat8l, Nav1, Ncam2, Nceh1, Ncoa3, Ndc1, Nde1, Ndn, Ndufa9, Ndufaf7, Necab1, Nedd4l,
Negr1, Nek7, Nek9, Nf2, Nfasc, Nfat5, Nfatc4, Nfia, Nhlrc2, Nipa1, Nlk, Nlrp3, Nol10, Nol4, Nono, Nox4, Nphp4, Nr1d2, Nr3c1, Nr4a2, Tec, Nras, Nrip1, Nrp1, Nrxn1,
Nrxn3, Nsd1, Nt5e, Ntng1, Ntrk2, Nudt11, Nudt19, Nudt21, Nufip1, Nufip2, Nup54, Nup58, Olig1, Opcml, Oprl1, Ormdl1, Osbpl3, Osbpl6, Osgepl1, Osgin2, Osmr, Otor, Otud4, Oxr1, P2rx6,
P2ry14, P3h2, Pakap, Pan3, Pank1, Papolb, Pappa2, Paqr3, Paqr8, Parp8, Parp9, Pax6, Pax7, Pcmtd2, Pcsk1, Pcsk2, Pdcl, Pde4d, Pde6b, Pde7b, Pdxk, Pdyn, Pex3, Pfkfb2, Pgap1,
Pgm2l1, Phc1, Phf14, Phf19, Phip, Phox2b, Phyhipl, Pign, Pikfyve, Pim3, Pkhd1, Pkhd1l1, Pkn2, Pla2g12a, Pla2g2f, Pla2r1, PLAC4, Plcl1, Plekhg3, Plp1, Pls1, Plxna2, Pmp2, Pnrc1, Podxl,
Pole3, Polr2d, Popdc1, Postn, Pou2f1, Pou6f1, Pphln1, Ppia, Ppm1a, Ppm1h, Ppm1l, Ppp1cc, Ppp1r12b, Ppp2r3a, Ppp6c, Prdm9, Prdx3, Prkaa2, Prkab2, Pkd2, Prkra, Prlr, Prpf40a, Prpf4b, Prr11,
Prr14l, Prr29, Prr3, Prrc2b, Prx, Psd3, Psip1, Psma5, Psph, Ptafr, Ptar1, Ptger2, Ptger4, Ptgs1, Ptk2, Ptprh, Ptprt, Pts, Pura, Purb, Pwwp2a, Pygo2, Qpct, Rab12, Rab21,
Rab22a, Rab31, Rab33b, Rab40c, Rab6b, Rab9b, Racgap1, Rad23b, Ralgapb, Ranbp2, Rap1gap2, Rb1, Rbm12, Rbm18, Rbm20, RBM23, Rbm3, Rbm47, Rbms3, Dsc1, Rcn1, Rcor1, Rdh10, Relb, Repin1, Rere,
Rev3l, Rfc3, Rgs18, Rhobtb1, Rhof, Ric3, Rimklb, Rmdn1, RNF103-CHMP3, Rnf138, Rnf146, Rnf149, Rnf168, Rnf182, Rnf185, Rnf20, Rnf4, Rnft1, Rorc, Rpgr, Rpp14, Rprd1a, Rprd2, Rps6ka2, Rps6ka3,
Rsad2, Rspo4, Rtkn2, Runx2, Sacm1l, Samd12, Sap18, Satb2, Sbspon, Sc5d, Scai, Scamp1, Cd36, Scel, Scn1a, Scn3b, Scn9a, Sdc1, Sdcbp, Sdr42e1, Sec14l3, Sema3e, Senp6, Senp8, Sepsecs,
Septin8, Serbp1, SERF1A, SERF1B, Serinc5, Serpinb8, Serpini1, Sertad4, Setbp1, Sgcb, Sh3pxd2a, Sh3rf1, Sh3tc2, Sh3yl1, Shb, Shisa6, Shroom1, Shroom3, Skap2, Slc12a3, Slc16a9, Slc1a2, Slc22a3, Slc24a2, Slc25a15,
Slc25a26, Slc26a1, Slc26a11, Slc26a3, Slc26a7, Slc36a4, Slc38a1, Nat2, Slc38a4, Slc39a8, Slc46a3, Slc4a4, Slc5a3, Slc66a3, Slc6a15, Slc7a13, Slc7a14, Slc9d1, Slco3a1, Slitrk2, Slitrk3, Slitrk4, Slitrk6, Sltm, Smad2, Smarce1,
Smc1a, Smco3, Smim15, Snd1, Snx14, Socs6, Sox1, Sp100, Sp4, Spa17, Spag6, Spag9, Spata6, Spcs3, Spin1, Spn, Spns2, Spo11, Spon1, Sprn, Spryd3, Spsb1, Spsb4, Sptb, Sptbn1,
Sptlc2, Srek1, Srf, Srgap1, Srgap2, Srsf1, Srsf10, Srsf7, Ssh2, Sspn, Ssr1, Ssr2, Ssr3, Sstr1, St18, St6gal2, St8sia1, Stam, Stard13, Stard9, Stau2, Stc1, Steap3, Stim1, Stmn3,
Stradb, Strn, Stx3, Stxbp5, Stxbp6, Surf4, Syncrip, Syne1, Synj1, Synpo2, Synrg, Syt14, Syt15, Syt2, Syt6, Tango2, Taok1, Tasor, Tbc1d15, Tbc1d25, Tbc1d30, Tbl1xr1, Tbx18, Tceal5, TCP10L2,
Tdrkh, Tenm1, Tent5a, Tent5c, Tet2, Tex22, Tfam, Tfap4, Tfdp2, Tfe3, Tgfb2, Tgfbr1, Tgoln2, Thbd, Themis, Thpo, Thrb, Thsd4, Tia1, Timm17a, Timp2, Tlcd4, Tll2, Tlr7, Tm9sf3,
Tmc5, Tmcc1, Tmem106c, Tmem107, Tmem120b, Tmem135, Tmem164, Tmem165, Tmem168, Tmem185a, Tmem185b, Tmem196, Tmem200b, Tmem236, Tmem245, Tmem248, Tmem42, Tmem43, Tmem70, Tmem86a, Tmod2, Tmpo, Tmprss11b, Tmtc3, Tnfaip1,
Tnfrsf19, Tnks, Tnni1, Tnrc6b, Tob1, TPD52L3, Tpk1, Traf6, Tram2, Trank1, Trdmt1, Tril, Trim2, Trim29, Trim35, Trim40, Trim41, Trim62, Trim7, Trim9, Triqk, Trmt11, Trmt1l, Trpc5, Trps1,
Tshz2, Tsnax, Tspan2, Tspan33, Tstd2, TTC30A, Ttc9, Ttll5, Ttpal, Tubgcp4, Twf1, Twsg1, Txlna, Tyw3, Tyw5, Uba2, Ube2d4, Ube2g1, Ube2j1, Ube3a, Ubn2, Ubr3, Ufl1, Unc5d, Unc79,
Usp13, Usp33, Usp36, Usp38, Usp44, Usp49, Usp8, Vamp4, Vamp7, Vash1, Vcpip1, Vkorc1l1, Vps13b, Vps4b, Vsx1, Vta1, Wdfy3, Wdr26, Wdr37, Wdr43, Wif1, Wnk3, Xpnpep3, Xrcc5, Yipf4,
Yme1l1, Ypel1, Yrdc, Ythdc2, Ythdf3, Zbtb39, Zbtb41, Zc3h12c, Zc3h14, Zc4h2, Zcwpw2, Zdhhc15, Zdhhc21, Zdhhc22, Zfand5, Zfp106, Zfp146, Zfp260, Zfp280c, Zfp280d, Zfp365, Zfp367, Zfp42, Zfp46, Zfp516,
Zfp518a, Zfp521, Zfp526, Zfp62, Zfp652, Zfp704, Zfp74, Zfyve26, Zic4, Zkscan1, Zmat1, Zmat2, Zmym6, ZNF275, ZNF483, ZNF644, Zscan29, Zscan30
